SULT1C4
Homo sapiens, miEAA, NPInter mature

microRNAs (10):
hsa-miR-199b-3p, hsa-miR-552-3p, hsa-miR-1200, hsa-miR-3180-3p, hsa-miR-657, hsa-miR-196b-3p, hsa-miR-375-3p, hsa-miR-513a-3p, hsa-miR-651-5p, hsa-miR-196a-3p
